Organism: Homo sapiens
Source: miEAA, NPInter mature

microRNAs (2):
hsa-miR-10b-3p, hsa-miR-1306-3p

microRNA set: AASDH
